GO term: Noc1p-Noc2p complex
Species: Gallus gallus
Database: Gene Ontology annotations
Description: A heterodimer associated with 90S and 66S preribosomes. Predominantly, but not exclusively, nucleolar; involved in ribosomal large subunit biogenesis.
Identifier: GO:0030690
Parent terms: is a Noc complex; part of 90S preribosome; part of preribosome, large subunit precursor
Aspect: cellular component
Evidence codes: IBA biological aspect of ancestor; IEA electronic annotation

Genes annotated directly (2):
- CASP8 (caspase 8): part of, IEA
- NOC2L (NOC2 like nucleolar associated transcriptional repressor): part of, IBA
